Organism: Homo sapiens
Source: miEAA, HMDD precursor

microRNAs (5):
- hsa-mir-3613
- hsa-mir-6126
- hsa-mir-3135b
- hsa-mir-1246
- hsa-mir-6780b

microRNA set: Plasmodium Falciparum Malaria
